Structure: reproductive system epithelium
Species: Mus musculus
Database: Alliance of Genome Resources curated wild-type expression
Identifier: EMAPA:35951
Parent terms: is a epithelium; part of reproductive system
Child terms with annotated genes: urethral plate epithelium (85); coelomic epithelium of reproductive system (92); gonad germinal epithelium (3); female reproductive system epithelium (312); male reproductive system epithelium (373); genital tubercle epithelium (30)
Aspect: anatomical structure
Further genes annotated only to more specific terms: 503

Genes expressed here (2):
- Cep164 (centrosomal protein 164): (TS28, knock-in reporter) PMID:31990917
- Igsf8 (immunoglobulin superfamily, member 8): (TS25, RNA in situ) PMID:12595239
